Gene set: 19881313-Table1b
Species: Homo sapiens
Database: Harmonizome dataset GeneSigDB Published Gene Signatures
Study: PMID:19881313
Link: http://genesigdb.org/genesigdb/signaturedetail.jsp?signatureId=19881313-Table1b
Set type: PubMedID
Association: gene-PubMedID associations by PubMedID of publication reporting gene signature
Measurement: association by data aggregation

Genes (26):
PRNP, RAB28, GPR17, PRDX2, EMX1, PPP2R1A, TIAL1, ERG, ZBTB17, PDGFRL, RAB8A, NR2C2, CBR3, TEAD4, RAB1A, SERPINA6, PEX5, CNR2, GOLGA3, FOS, ADH6, M6PR, YWHAB, SFRP4, ADORA2B,
CAPN1
